Epidermal stem cell, Epidermis
Mus musculus, CellMarker 2.0

Cell Ontology: CL:1000428
Papers: Rapid isolation of integrin rich multipotent stem cell pool and reconstruction of mouse epidermis equivalent. American journal of stem cells 2014 (PMID 24660112)
Tissue: Epidermis
Condition: normal

Marker genes (5):
- Krt15 (keratin 15): reported as K15; experiment (PMID 24660112)
- Krt14 (keratin 14): reported as K14; experiment (PMID 24660112)
- Trp63 (transformation related protein 63): reported as P63; experiment (PMID 24660112)
- Integrin beta-1: experiment (PMID 24660112)
- Cd34 (CD34 antigen): experiment (PMID 24660112)
